Transcription factor: ZNF705D (zinc finger protein 705D)
Species: Homo sapiens
Database: ChEA3 tissue library, upper GI
Content: genes co-expressed with the factor in samples of this tissue

Co-expressed genes (300):
RP3-399J4.1, CDY5P, CDY9P, IGHVII-26-2, RP11-572H4.1, CEACAMP6, USP9YP25, RP11-126O22.8, ZNF736P3Y, DEFB110, TRGJP1, OR2G3, CTD-2533K21.2, SLC25A1P4, AC079325.5, OR2G1P, ADIPOR1P2, TTC39CP1, RAD23BP3, RP5-837O21.2, RP11-377H23.1, RP11-678G14.6, FAM231B, CARS1P2, RP5-1046G13.2,
OFD1P3Y, RP11-529O20.2, ZNF736P1Y, VDAC2P2, MTNR1B, UBTFL1, RPEP5, MTND6P15, PPP1R26P4, RP11-151M7.1, AC004854.5, FGF4, TXNL1P1, RP11-419N10.6, OR5AQ1P, AC062016.3, NDUFA12P1, OR6Y1, OR9H1, BIN2P2, IFNWP4, RP11-893G17.4, OR4C14P, RP11-118H4.3, HMGN3P1,
HMGN1P32, EIF4A2P5, ASB10, RPL39P31, RP11-169D4.3, AC010468.3, PATE3, RP11-108K3.5, AC140725.7, RP11-74K11.1, RP5-933K21.2, RP11-64C12.9, RP11-543F8.3, LYZL1, SLC17A6, RPL39P29, GSTA12P, C11orf98P1, PABPC1P5, RP11-536C10.26, RP11-369K17.2, BRDTP1, AC006028.11, IL2, DEFA10P,
GNAT3, PRAMEF11, CUX2P1, RP11-414C16.1, CTD-2314B22.2, RP11-745I13.1, RP11-490P13.2, WIZP1, TRIM77, RPS20P23, OR5AK4P, GRK1, RP11-533K11.1, RNASE9, RPL36AP55, PRDX4P1, MTCO2P23, RP11-51L5.4, Z95704.3, MED14P1, RP11-366M4.6, ASCL3, RPL23AP76, FRG2IP, PCMTD1P3,
VN1R93P, RP11-81A1.8, RP11-25L5.2, RP11-80F22.16, USP17L24, USP17L25, USP17L26, RP11-142I2.1, ATP5MC1P3, DUX4L10, DUX4L11, DUX4L14, DUX4L15, RP11-195C7.3, UGT2B26P, OR4K5, ZNF885P, CTD-2151L9.2, MTND6P7, C16orf90, SIRPB3P, AP001342.1, RP11-795A2.2, RP11-3K24.2, SPINT3,
OR6C65, CASKP1, MAPRE1P1, STSP1, BTF3P14, DUX4L52, AC004074.4, RP3-369A17.6, UBE2NP1, LA16C-60G3.5, RP11-325K19.6, RP11-1017G21.3, RP11-374I15.1, RP11-98D18.7, RPS6P2, RP11-415H23.4, PAICSP3, TBC1D3P3, PRUNE1P1, AC005176.1, CT47A11, RP11-1324A7.2, RP1-199H16.6, LYPLA1P1, TRAJ61,
CRIPTOP4, RP11-338L22.3, RP11-561G1.3, PDCD5P1, ATP5MGP5, RP11-9G10.1, HSPE1P19, RP11-146F11.3, RP11-295H24.3, BAK1P1, SFPQP1, RP11-632K21.3, RP11-1079J22.1, KCNJ18, VTI1BP3, DUX4L32, OR5K4, TRIM51FP, ADAM20P2, RP11-359P18.6, CNN2P3, RP1-153P14.3, SALL4P7, HMGN1P6, ELOCP10,
ELOCP34, YY1P1, DAO, MTND1P18, OR2AF1P, RP11-20D14.4, RP11-294C11.7, RP11-536C10.22, HMGB3P26, PHB1P11, RP11-211N8.6, KCNJ1, RP11-122L4.2, OR5AL2P, RFC3P1, PRR30, DNAJC19P4, RP4-552O12.1, ATP5MC1P8, RP11-215H18.5, OR10T1P, RP11-267C16.2, CTB-1I21.2, R3HDM2P1, RP11-436P7.2,
PPP1R26P5, OR5F2P, RBM43P1, NDUFB4P12, SNRPGP5, RP11-539D10.2, OR2T1, ABHD17AP6, FABP3P2, RBMY2TP, COX6B1P5, OR2AT4, AC067940.1, IGHV3-16, RP11-291C6.1, RP11-440L16.1, SKP1P3, RP11-46B11.2, OR6C75, OTOL1, AC026954.6, NRBF2P1, NEPNP, PHKBP2, SLC25A6P1,
RP11-10F11.3, RP11-407N17.2, MTND6P16, OR8B12, OR5BJ1P, RP11-219H23.2, OR51A6P, IGHD2-8, SBK2, SNRPCP18, AC087392.1, ZNF705CP, MTHFD2P7, CYP4F44P, CTD-2553L13.7, RP11-588F10.1, CHRNA9, PGK2, RPL7L1P5, RP11-173A8.2, TSPY11P, TVP23BP2, C19orf67, OR7E155P, RP11-774G5.1,
ALDH7A1P3, RP11-388M20.7, RP11-1057N3.2, HMGB3P11, EIF4EP4, MRPL3P1, HMGB1P36, RP11-219H23.1, RP11-219G17.6, RP11-585K6.2, RP11-410C4.2, VN1R53P, RPL36P1, RP11-147I11.1, CKS1BP5, MRPS11P1, RP4-607J2.1, MTND4P5, RPL35AP30, TRIM53BP, OR4A2P, EEF1DP5, OR5BC1P, USP17L23, RP11-339A11.3,
RP11-339D20.1, AC005008.3, RP11-170L9.1, RP11-98H4.1, RP11-54C4.2, RPS16P5, CTD-2266L18.1, USP17L19, RP11-642E20.2, FAM197Y8, CNGA2, RP11-229C3.4, POTEG, RP11-1060J15.5, CTC-661I16.2, MRPL35P1, RP11-529A4.5, RP11-69H7.4, KRT18P21, SLC25A51P1, AGGF1P10, ICE2P1, KYNUP1, GS1-345D13.1, RPL27P12
